# BIOCARTA_LIS1_PATHWAY

Organism: Mus musculus
Source: MSigDB 2026.2.Mm, BioCarta pathways

Lissencephaly gene (LIS1) in neuronal migration and development

Members (14):
- Abl1 (Abl proto-oncogene 1, non-receptor tyrosine kinase)
- Cdk5 (cyclin dependent kinase 5)
- Cdk5r1 (cyclin dependent kinase 5, regulatory subunit 1)
- Clip1 (CAP-GLY domain containing linker protein 1)
- Csnk2a1 (casein kinase 2, alpha 1 polypeptide)
- Csnk2a2 (casein kinase 2, alpha prime polypeptide)
- Dctn3 (dynactin 3)
- Dctn6 (dynactin 6)
- Dcx (doublecortin)
- Dynll1 (dynein light chain LC8-type 1)
- Lrp8 (low density lipoprotein receptor-related protein 8, apolipoprotein e receptor)
- Ndel1 (nudE neurodevelopment protein 1 like 1)
- Pafah1b1 (platelet-activating factor acetylhydrolase, isoform 1b, subunit 1)
- Reln (reelin)
